Gene set: PC(16:1(9Z)/14:0)
Species: Homo sapiens
Database: Harmonizome dataset HMDB Metabolites of Enzymes
Link: http://www.hmdb.ca/metabolites/HMDB07998
Set type: metabolite
Association: protein-metabolite associations by manual literature curation
Measurement: association by literature curation

Genes (77):
PEBP1, APOA5, PLD2, ABCB4, SGMS1, PLCD3, PLD3, PLA2G4E, ATP10D, PLA2G12A, LYPLA1, PLA2G10, PCYT1A, ATP10B, PEMT, PLA2G12B, PLA2G4A, PLA2G4D, LPCAT1, PLSCR4, PITPNA, ATP8B4, PLA2G3, ATP11C, PITPNB,
LRAT, BDH1, PLD4, SGMS2, ATP10A, PLA2G5, PLA2G2F, PLD6, ATP8A1, PCYT1B, PLSCR5, ATP8B2, PCTP, PTDSS1, PLSCR2, PITPNM2, PLA2G15, PLSCR3, LYPLA2, PITPNM3, PLA2G2E, LPCAT2, ATP8B1, PLA2G4C, PLSCR1,
PLB1, CHPT1, PLA2G2C, ATP11A, MOGAT2, PLTP, CEPT1, SCGB1A1, PEBP4, LPCAT3, PITPNM1, PLA2G4B, ATP11B, CLC, PLA2G2D, PNPLA6, LCAT, PLA2G1B, ARFGAP1, PLD1, ATP9A, ATP8A2, ATP8B3, CHKA, PLA2G2A,
PLA2G4F, PLA2G6
